Relations of Homo sapiens C1orf105 in curated interaction databases, through Pathway Commons

C1orf105 interacts with APP (BioGRID) [PMID 21832049]; ENKD1 (IntAct/BioGRID) [PMID 32296183]; FBXO7 (BioGRID) [PMID 27503909]; LIMD1 (IntAct/BioGRID) [PMID 26186194, 28514442]; MAPK9 (IntAct/BioGRID) [PMID 32296183]; POLR1C (IntAct/BioGRID) [PMID 32296183]; PSMA3 (IntAct/BioGRID) [PMID 25416956]; SBK3 (IntAct/BioGRID) [PMID 32296183]; TRIM68 (IntAct/BioGRID) [PMID 28514442, 33961781].